# cleft palate, proliferative retinopathy, and developmental delay

Organism: Homo sapiens
Source: GenCC gene-disease validity submissions

Genes (1):
- LRRC32 (leucine rich repeat containing 32): strong (autosomal recessive, Labcorp Genetics (formerly Invitae)) PMID:28912269 PMID:30976112; moderate (autosomal recessive, PanelApp Australia) PMID:30976112

Identifier: MONDO:0033641
